TG(20:4(5Z,8Z,11Z,14Z)/20:1(11Z)/22:5(4Z,7Z,10Z,13Z,16Z))
Homo sapiens, Harmonizome dataset HMDB Metabolites of Enzymes

Link: http://www.hmdb.ca/metabolites/HMDB54136
Set type: metabolite
Association: protein-metabolite associations by manual literature curation
Measurement: association by literature curation

Genes (34):
- APOA1 (apolipoprotein A1)
- APOA4 (apolipoprotein A4)
- APOA5 (apolipoprotein A5)
- APOB (apolipoprotein B)
- APOC3 (apolipoprotein C3)
- APOE (apolipoprotein E)
- CD36 (CD36 molecule (CD36 blood group))
- CEL (carboxyl ester lipase)
- CES1 (carboxylesterase 1)
- CETP (cholesteryl ester transfer protein)
- CPT1A (carnitine palmitoyltransferase 1A)
- CPT1B (carnitine palmitoyltransferase 1B)
- CPT2 (carnitine palmitoyltransferase 2)
- DGAT1 (diacylglycerol O-acyltransferase 1)
- DGAT2 (diacylglycerol O-acyltransferase 2)
- LIPA (lipase A, lysosomal acid type)
- LIPC (lipase C, hepatic type)
- LIPE (lipase E, hormone sensitive type)
- LIPF (lipase F, gastric type)
- LIPG (lipase G, endothelial type)
- LPL (lipoprotein lipase)
- MGLL (monoglyceride lipase)
- MOGAT1 (monoacylglycerol O-acyltransferase 1)
- MOGAT2 (monoacylglycerol O-acyltransferase 2)
- MOGAT3 (monoacylglycerol O-acyltransferase 3)
- MTTP (microsomal triglyceride transfer protein)
- P4HB (prolyl 4-hydroxylase subunit beta)
- PLB1 (phospholipase B1)
- PNLIP (pancreatic lipase)
- PNLIPRP1 (pancreatic lipase related protein 1)
- PNLIPRP2 (pancreatic lipase related protein 2 (gene/pseudogene))
- PNPLA3 (patatin like domain 3, 1-acylglycerol-3-phosphate O-acyltransferase)
- PNPLA4 (patatin like domain 4, phospholipase and triacylglycerol lipase)
- SLC27A1 (solute carrier family 27 member 1)
